inherited metabolic disorder
Rattus norvegicus, Rat Genome Database disease ontology annotations

A disease of metabolism that is characterized by enzyme deficiency or accumulation of enzymes or toxins which interfere with normal function due to inherited enzyme abnormality.

Identifier: DOID:655
Synonyms: Inborn Errors of Metabolism; inborn metabolism disorder; Inborn Metabolism Error; metabolic hereditary disorder; metabolism, inborn errors
Parent terms: is a disease of metabolism; is a genetic disease
Child terms with annotated genes: aceruloplasminemia (2); vitamin metabolic disorder (33); pyrimidine metabolic disorder (3); congenital nonspherocytic hemolytic anemia 4 (1); congenital nonspherocytic hemolytic anemia 5 (1); congenital secretory chloride diarrhea 1 (1); familial hypocalciuric hypercalcemia (8); congenital secretory sodium diarrhea 3 (1); infantile hypercalcemia 2 (1); infantile hypercalcemia 1 (2); hyposulfatemia with skeletal dysplasia (1); poor metabolism of thiopurines (2); trimethylaminuria (2); warfarin resistance (3); warfarin sensitivity (5); immunoglobulin light chain amyloidosis (3); aromatase excess syndrome (2); dopamine beta-hydroxylase deficiency (2); type 1 diabetes mellitus 2 (3); hyperphosphatemic familial tumoral calcinosis (3); sepiapterin reductase deficiency (1); congenital leptin deficiency (2); isolated elevated serum creatine phosphokinase levels (9); isolated hyperchlorhidrosis (1); overhydrated hereditary stomatocytosis (1); Gordon Holmes syndrome (2); Greenberg dysplasia (1); familial erythrocytosis 8 (1); enterokinase deficiency (1); immunodeficiency 43 (1); porphyria (24); plasma protein metabolism disease (10); bilirubin metabolic disorder (139); carbohydrate metabolic disorder (1841); lipid metabolism disorder (1038); lysosomal storage disease (647); progeria (17); renal tubular transport disease (98); purine-pyrimidine metabolic disorder (48); mitochondrial metabolism disease (352); metal metabolism disorder (121); Mannose-Binding Protein Deficiency (1); Butyrylcholinesterase Deficiency (2); Acholinesterasemia (2); Glyoxalase II Deficiency (1); Lactic Aciduria due to D-Lactic Acid (1); Acute Reversible Leukoencephalopathy with Increased Urinary Alpha-ketoglutarate (1); Efavirenz central nervous system toxicity (1); Combined Exocrine Pancreatic Insufficiency (1); Alpha-Fetoprotein Deficiency (1); 3-Hydroxyacyl-CoA Dehydrogenase Deficiency (1); SEDOHEPTULOKINASE DEFICIENCY (1); Leukotriene C4 Synthase Deficiency (1); Uridine-Cytidineuria (1); Monocyte Esterase Deficiency (1); Poor Drug Metabolism, CYP2D6-Related (1); Myeloperoxidase Deficiency (2); Lactate Dehydrogenase B Deficiency (1); CARBONIC ANHYDRASE VA DEFICIENCY, HYPERAMMONEMIA DUE TO (2); FUCOSYLTRANSFERASE 6 DEFICIENCY (1)
Further genes annotated only to more specific terms: 2997
Evidence codes: ISO sequence orthology

Genes annotated directly (41):
- Adamtsl2 (ADAMTS-like 2): ISO from CTD PMID:18677313
- Fmo3 (flavin containing dimethylaniline monoxygenase 3): ISO PMID:9536088
- Mtr (5-methyltetrahydrofolate-homocysteine methyltransferase): ISO from ClinVar PMID:12068375
- Itpa (inosine triphosphatase): ISO from CTD PMID:12384777
- Slc2a1 (solute carrier family 2 member 1): ISO from CTD PMID:23452774
- Mmadhc (metabolism of cobalamin associated D): ISO from ClinVar PMID:25741868
- Pla2g7 (phospholipase A2 group VII): ISO from CTD PMID:8675689
- Ndufs2 (NADH:ubiquinone oxidoreductase core subunit S2): ISO PMID:11220739
- Ldhb (lactate dehydrogenase B): ISO from CTD PMID:2334429
- Mocs2 (molybdenum cofactor synthesis 2): ISO PMID:10053004
- Lepr (leptin receptor): ISO from CTD PMID:17229951
- Zfp143 (zinc finger protein 143): ISO from ClinVar PMID:27349184
- Ndufs1 (NADH:ubiquinone oxidoreductase core subunit S1): ISO PMID:11349233
- Agxt2 (alanine-glyoxylate aminotransferase 2): ISO from CTD PMID:21572414
- Uqcrb (ubiquinol-cytochrome c reductase binding protein): ISO PMID:12709789
- Bche (butyrylcholinesterase): susceptibility, ISO PMID:9694584
- Abcd4 (ATP binding cassette subfamily D member 4): ISO from CTD PMID:22922874
- Hcfc1 (host cell factor C1): ISO from ClinVar PMID:24011988
- Dhfr (dihydrofolate reductase): ISO from CTD PMID:21310276
- Ddc (dopa decarboxylase): ISO PMID:20505134
- Acad8 (acyl-CoA dehydrogenase family, member 8): ISO from ClinVar
- Tbx19 (T-box transcription factor 19): ISO PMID:11290323
- Ces1d (carboxylesterase 1D): ISO from CTD PMID:18485328
- Gphn (gephyrin): ISO PMID:12754701
- Myo5b (myosin Vb): ISO from CTD PMID:18724368
- Tkfc (triokinase and FMN cyclase): ISO from ClinVar PMID:25741868
- Pla2g4a (phospholipase A2 group 4A): ISO from CTD PMID:18451993
- Tpi1 (triosephosphate isomerase 1): ISO from CTD PMID:2876430
- Gamt (guanidinoacetate N-methyltransferase): ISO from ClinVar PMID:15108290
- Serpina7 (serpin family A member 7): ISO from CTD PMID:2155256
- Hsd11b2 (hydroxysteroid 11-beta dehydrogenase 2): ISO PMID:9683587
- Selenbp1 (selenium binding protein 1): ISO from CTD PMID:29255262
- Mtrr (5-methyltetrahydrofolate-homocysteine methyltransferase reductase): ISO from ClinVar PMID:15292234
- Mmachc (metabolism of cobalamin associated C): ISO from ClinVar PMID:11261516
- Slc22a5 (solute carrier family 22 member 5): ISO from ClinVar PMID:12210323; ISO PMID:3974805
- Dio1 (iodothyronine deiodinase 1): ISO from CTD PMID:17105838
- Ca1 (carbonic anhydrase 1): ISO from ClinVar
- Mmut (methylmalonyl-CoA mutase): ISO from CTD PMID:19427250
- Suox (sulfite oxidase): susceptibility, ISO PMID:12112661
- Mmab (metabolism of cobalamin associated B): ISO PMID:12471062
- Lig1 (DNA ligase 1): ISO PMID:1351188
